microRNA set: TLX3
Species: Homo sapiens
Database: miEAA, TransmiR Transcription factors precursor

microRNAs (4):
hsa-mir-19a, hsa-mir-17, hsa-mir-20a, hsa-mir-18a
